LHX1 (LIM homeobox 1)
Homo sapiens, ChEA3 tissue library, cervix

Content: genes co-expressed with the factor in samples of this tissue

Co-expressed genes (300):
RSPO4, FLRT3, QRFPR, MYH16, ESX1, ARB2BP, ZNF732, LHX6, GPAT2, SERPINB5, HMGA1P1, RPS26P4, FAM3C2P, DCBLD2, S100A14, GABRA5, HMGA2, RIPPLY2, LAMA3, STEAP1B, TGFA, RAB38, KCNQ5, MRGPRX3, CTSV,
F3, LAMC2, GYG1P1, COL22A1, MATN3, ADGRF4, ZBED2, PPP1R14C, KRT19P1, ANKRD20A10P, SLITRK6, NETO1, ITGA6, INPP4B, PTBP3, EFNB2, ALDH1A3, BNC1, OR2W3, AC087762.1, PTHLH, ASIC2, KDF1, BEX1, BCRP4,
ACTG1P11, ACTG1P2, BNIP3P17, EMB, CDH3, STEAP1, CDHR1, RPL7AP28, PPIAP9, FGFBP1, MRPL30P1, OVOL2, HNRNPA1P33, FBXL21P, AC005336.4, PSMC1P9, NKX1-2, MYO1B, TBX18, RP11-402P6.12, FGF5, ELAVL2, CTCFL, EVA1A, RGS20,
CDC50B, CGB8, SORCS3, STK24P1, TUBAL3, ANXA2, C1orf116, APCDD1L, ZNF878, VSTM2L, HNRNPA1P8, AJAP1, GALNT3, PNLIPRP3, HSPE1P3, RPSAP52, LRRC8C, NKX2-4, PRR18, ARL4C, ALCAM, CYGB, AD000091.3, NRCAM, RP11-83M16.3,
DSG2, HTR1B, RP11-478C6.6, TSPAN1, TRNP1, BEX2, C14orf39, GJB2, GYG1P3, THBS1, FST, FERMT1, CLDN7, NAA50, GS1-44D20.1, WIF1, CST6, CPNE4, AC008522.1, RP11-420K14.3, PRNP, P2RY2, HNRNPA1P26, PSPC1P2, CDS1,
SERPINB7, SH2D5, RP11-1070B7.2, EPCAM, XDH, COL17A1, LL0XNC01-221F2.2, HTR7, KHSRPP1, GPR180, EEF1A1P1, ACTBL2, S100A2, OSTF1P1, GINS1, HMGN2P31, RBM46, SUPT16HP1, ARF6, OCIAD2, CTC-454I21.3, CTSC, PRKCQ, SERPINB2, XIRP2,
GPR87, ARMC10P1, RP11-478C6.5, AC079776.4, FLRT2, ITGB6, PCDHAC1, DUX4L34, MOB3B, PCNPP3, TFPI2, PAK2, BIK, BMS1P15, PHYHIPL, NET1, ALOXE3, MBOAT2, BNIP3P4, AC004556.1, UAP1, CYP24A1, B3GNT5, PLEK2, EMP1,
ARSI, PTPRZ1, MMP1, NPBWR1, GJB3, RP11-295P22.2, TMEM125, PLPPR5, IGKV1OR-2, ARHGEF35, BMS1P13, RMI1, ARHGAP29, TMA16P1, GPR39, CAMK2N1, LDHAP5, FDX1P1, YWHAB, PTPN1, BLCAP, STK39, INSYN2B, C18orf54, AFAP1L2,
EEF1A1P27, CDC42, LNX2, NEFHP1, YWHAZ, CAP1, PORCN, LAMB3, RP11-85G20.2, BMAL2, PLXNA2, CGB7, ANXA2P1, TP63, GOLT1A, HOOK1, VAPB, ITCH, NAA20, LPAR3, GNPNAT1, MAJIN, SLFN13, GCK, TJP2,
CNTN1, RP11-665C16.9, ANXA8, GPR19, FHOD3, VEGFC, EPHB2, DCK, STK24, ANXA3, MAP3K9, SLC2A9, HCG4, ZNF518B, PDLIM1, NIPAL1, KLHL2P1, BAIAP2L2, RPL36AP15, CYCSP39, ZNF560, GSTP1, FAM3C, CDCA4, CNN2P1,
ARL6, FKBP1A, RP11-1365D11.1, CD109, KRT6A, SDR42E1, HSD17B3, ARRDC4, PREP, SPCS3, TSPAN16, NDFIP2, PLS1, AC008268.2, MICAL2, CLDN1, CTAGE9, RP11-1378G18.1, FOXD1, C7orf57, MAGEE1, BICD2, CNN2P4, GALNT14, CNTNAP3P2,
PDCL3P3, HAS2, HNRNPA1P63, TTLL11, RP11-312J18.5, TNFRSF6B, SNRPFP1, CAV2, HSF2BP, KRTAP2-3, NCEH1, SSR3, MTSS1, RP11-196I18.3, CRYBG1, CAV1, CYP26C1, ZNF658, ANXA1, EIF2S1, SOX9, SOX15, IGFBPL1, SEC14L2, PPIAL4C
